# thyrotropin-releasing hormone activity

Organism: Sus scrofa
Source: Gene Ontology annotations
Aspect: molecular function
Evidence codes: IBA biological aspect of ancestor; IEA electronic annotation

The action characteristic of thyrotropin-releasing hormone (TRH), a hormone released by the mammalian hypothalamus into the hypophyseal-portal circulation in response to neural and/or chemical stimuli. Upon receptor binding, TRH increases the secretion of thyroid-stimulating hormone by the anterior pituitary.

Genes annotated directly (1):
- TRH (thyrotropin releasing hormone): enables, IEA; IBA

Identifier: GO:0008437
Synonyms: thyrotropin releasing hormone activity; TRH activity
Parent terms: is a hormone activity
